# RMER(WBbt:0005023)

Organism: Caenorhabditis elegans
Source: WormEnrichr library Anatomic Associations WormBase 2018
Set type: genes associated with an anatomical structure

Genes (26):
abi-1, acr-14, add-1, ahr-1, alr-1, cam-1, dsh-1, glr-1, glr-5, lim-6, madd-4, mod-1, msi-1, ntr-2, rig-4, rig-6, ser-2, snf-11, sox-2, srab-4, unc-25, unc-46, unc-47, unc-7, unc-9,
wrk-1
